chr14 101022066 101066801
Homo sapiens, miEAA, miRBase Cluster precursor

microRNAs (42):
hsa-mir-1185-1, hsa-mir-1185-2, hsa-mir-1193, hsa-mir-1197, hsa-mir-134, hsa-mir-154, hsa-mir-299, hsa-mir-300, hsa-mir-323a, hsa-mir-323b, hsa-mir-329-1, hsa-mir-329-2, hsa-mir-369, hsa-mir-376a-1, hsa-mir-376a-2, hsa-mir-376b, hsa-mir-376c, hsa-mir-377, hsa-mir-379, hsa-mir-380, hsa-mir-381, hsa-mir-382, hsa-mir-409, hsa-mir-410, hsa-mir-411,
hsa-mir-412, hsa-mir-485, hsa-mir-487a, hsa-mir-487b, hsa-mir-494, hsa-mir-495, hsa-mir-496, hsa-mir-539, hsa-mir-541, hsa-mir-543, hsa-mir-544a, hsa-mir-654, hsa-mir-655, hsa-mir-656, hsa-mir-668, hsa-mir-758, hsa-mir-889
